Gene set: neurofibroma
Species: Homo sapiens
Database: Harmonizome dataset GAD Gene-Disease Associations
Description: A moderately firm, benign, encapsulated tumor resulting from proliferation of SCHWANN CELLS and FIBROBLASTS that includes portions of nerve fibers. The tumors usually develop along peripheral or cranial nerves and are a central feature of NEUROFIBROMATOSIS 1, where they may occur intracranially or involve spinal roots. Pathologic features include fusiform enlargement of the involved nerve. Microscopic examination reveals a disorganized and loose cellular pattern with elongated nuclei intermixed with fibrous strands. (From Adams et al., Principles of Neurology, 6th ed, p1016). An intraneural or extraneural neoplasm arising from nerve tissues and neural sheaths. It is composed of perineurial-like fibroblasts and Schwann cells. It usually presents as a localized cutaneous lesion and less often as a circumscribed peripheral nerve mass. Patients with neurofibromatosis type 1 present with multiple masses. Neurofibromas which arise from major nerves and plexiform neurofibromas are precursor lesions to malignant peripheral nerve sheath tumors.|A moderately firm, benign, encapsulated tumor resulting from proliferation of SCHWANN CELLS and FIBROBLASTS that includes portions of nerve fibers. The tumors usually develop along peripheral or cranial nerves and are a central feature of NEUROFIBROMATOSIS 1, where they may occur intracranially or involve spinal roots. Pathologic features include fusiform enlargement of the involved nerve. Microscopic examination reveals a disorganized and loose cellular pattern with elongated nuclei intermixed with fibrous strands (MeSH). (Experimental Factor Ontology, EFO_0000622)
Set type: disease
Association: gene-disease associations curated from genetic association studies
Measurement: genetic association by data aggregation from genome-wide association and other genetic association studies

Genes (1):
NF1
